microRNA set: GO0009755 hormone mediated signaling pathway
Species: Mus musculus
Database: miEAA, miRWalk GO mature

microRNAs (14):
mmu-let-7b-5p, mmu-miR-124-3p, mmu-miR-149-5p, mmu-miR-17-5p, mmu-miR-181a-5p, mmu-miR-24-3p, mmu-miR-26a-5p, mmu-miR-31-5p, mmu-miR-34b-5p, mmu-miR-362-5p, mmu-miR-375-3p, mmu-miR-425-5p, mmu-miR-503-5p, mmu-miR-541-5p
